Organism: Rattus norvegicus
Source: Gene Ontology annotations
Aspect: molecular function
Evidence codes: IBA biological aspect of ancestor; IDA direct assay; IEA electronic annotation; ISO sequence orthology; ISS sequence or structural similarity

Genes annotated directly (11):
- Atp5me (ATP synthase membrane subunit e): contributes to, IBA; IEA; ISO
- Atp5po (ATP synthase peripheral stalk subunit OSCP): contributes to, IBA; IEA; ISO | enables, IEA
- Taf3 (TATA-box binding protein associated factor 3): enables, IEA
- Atp5f1c (ATP synthase F1 subunit gamma): contributes to, IBA; ISO | enables, IEA
- Atp5f1d (ATP synthase F1 subunit delta): contributes to, IBA; ISO | enables, IEA
- LOC100361879 (ATP synthase subunit epsilon, mitochondrial-like): enables, IEA
- Atp5f1b (ATP synthase F1 subunit beta): contributes to, ISO | enables, IDA PMID:9736690; IEA; ISS; ISO
- Atp5f1a (ATP synthase F1 subunit alpha): contributes to, IBA; IEA; ISO | enables, IEA; ISO
- Atp5f1e (ATP synthase F1 subunit epsilon): contributes to, IBA; ISO | enables, IEA
- mt-Atp6 (ATP synthase 6, mitochondrial): contributes to, IBA; IEA; ISO
- Atp5pf (ATP synthase peripheral stalk subunit F6): contributes to, ISO

Genes annotated directly: contributes to, IBA; ISO (5):
- Atp5pd (ATP synthase peripheral stalk subunit d)
- Atp5mg (ATP synthase membrane subunit G)
- Atp5pb (ATP synthase peripheral stalk-membrane subunit b)
- Atp5mf (ATP synthase membrane subunit f)
- mt-Atp8 (ATP synthase 8, mitochondrial)

GO term: proton-transporting ATP synthase activity, rotational mechanism
Enables the synthesis of ATP from ADP and phosphate by the transfer of protons from one side of a membrane to the other by a rotational mechanism driven by a gradient according to the reaction: ADP + phosphate + 5 H+(out) => ATP + H2O + 4 H+(in).
Identifier: GO:0046933
Synonyms: hydrogen ion transporting ATP synthase activity, rotational mechanism
Parent terms: is a proton channel activity; is a ligase activity
